Set: posterior lateral plate mesoderm
Species: Danio rerio
Database: FishEnrichr library Phenotype GeneRIF Predicted zscore
Set type: genes predicted for the term from their co-expression with genes already linked to it

Genes (105):
- arf5 (ADP-ribosylation factor 5)
- tbxta (T-box transcription factor Ta)
- ajuba (ajuba LIM protein)
- ryk (receptor like tyrosine kinase)
- hdac1 (histone deacetylase 1)
- fbl (fibrillarin rRNA 2'-O-methyltransferase)
- dpy30 (dpy-30 histone methyltransferase complex regulatory subunit)
- ephb4b (eph receptor B4b)
- gspt1l (G1 to S phase transition 1, like)
- etv4 (ETS variant transcription factor 4)
- nusap1 (nucleolar and spindle associated protein 1)
- bmp2b (bone morphogenetic protein 2b)
- vangl2 (VANGL planar cell polarity protein 2)
- lamb1a (laminin subunit beta 1a)
- kri1 (KRI1 homolog)
- cdk2 (cyclin dependent kinase 2)
- fgf3 (fibroblast growth factor 3)
- ttk (ttk protein kinase)
- tdgf1 (teratocarcinoma-derived growth factor 1)
- ncaph (non-SMC condensin I complex, subunit H)
- foxi1 (forkhead box i1)
- ism1 (isthmin 1)
- yap1 (Yes1 associated transcriptional regulator)
- pnn (pinin, desmosome associated protein)
- sox11a (SRY-box transcription factor 11a)
- dkc1 (dyskerin pseudouridine synthase 1)
- wls (Wnt ligand secretion mediator)
- ccnd1 (cyclin D1)
- id1 (inhibitor of DNA binding 1, HLH protein)
- elavl1a (ELAV like RNA binding protein 1a)
- gbx1 (gastrulation brain homeobox 1)
- ctcf (CCCTC-binding factor (zinc finger protein))
- sfrp1a (secreted frizzled-related protein 1a)
- ssrp1a (structure specific recognition protein 1a)
- fzd7b (frizzled class receptor 7b)
- cyp26a1 (cytochrome P450 family 26 subfamily A member 1)
- ddx27 (DEAD-box helicase 27)
- apela (apelin receptor early endogenous ligand)
- pes1 (pescadillo ribosomal biogenesis factor 1)
- psenen (presenilin enhancer, gamma-secretase subunit)
- ezh2 (enhancer of zeste 2 polycomb repressive complex 2 subunit)
- snai1a (snail family zinc finger 1a)
- efnb2b (ephrin B2b)
- snu13b (SNU13 homolog, small nuclear ribonucleoprotein b (U4/U6.U5))
- ybx1 (Y box binding protein 1)
- tp53 (tumor protein p53)
- dld (deltaD)
- nop10 (NOP10 ribonucleoprotein homolog (yeast))
- gsc (goosecoid)
- slc43a1a (solute carrier family 43 member 1a)
- pcdh18b (protocadherin 18b)
- rad21a (RAD21 cohesin complex component a)
- hes6 (hes family bHLH transcription factor 6)
- dvl2 (dishevelled segment polarity protein 2)
- wnt11 (wingless-type MMTV integration site family, member 11)
- rbmx (RNA binding motif protein X-linked)
- esco2 (establishment of sister chromatid cohesion N-acetyltransferase 2)
- gata6 (GATA binding protein 6)
- pou5f3 (POU domain, class 5, transcription factor 3)
- akap12b (A-kinase anchoring protein 12b)
- snw1 (SNW domain containing 1)
- hspb1 (heat shock protein family B (small) member 1)
- nucleolin (nucleolin multifunctional protein)
- lfng (LFNG O-fucosylpeptide 3-beta-N-acetylglucosaminyltransferase)
- actl6a (actin like 6A)
- gar1 (GAR1 ribonucleoprotein)
- vox (ventral homeobox)
- her7 (hairy and enhancer of split related-7)
- sec31a (SEC31 homolog A, COPII coat complex component)
- hcfc1a (host cell factor C1a)
- mych (myelocytomatosis oncogene homolog)
- cdx4 (caudal type homeobox 4)
- ddx39ab (DExD-box helicase 39Ab)
- smo (smoothened, frizzled class receptor)
- crabp2b (cellular retinoic acid binding protein 2, b)
- sall4 (spalt-like transcription factor 4)
- gata5 (GATA binding protein 5)
- amotl2a (angiomotin like 2a)
- sae1 (SUMO1 activating enzyme subunit 1)
- arf1 (ARF GTPase 1)
- smarca4a (SWI/SNF related BAF chromatin remodeling complex subunit ATPase 4a)
- lft1 (lefty1)
- alcamb (activated leukocyte cell adhesion molecule b)
- her1 (hairy-related 1)
- bms1 (BMS1 ribosome biogenesis factor)
- itga5 (integrin subunit alpha 5)
- fzd7a (frizzled class receptor 7a)
- wnt5b (wingless-type MMTV integration site family, member 5b)
- gpc4 (glypican 4)
- asb11 (ankyrin repeat and SOCS box containing 11)
- sox11b (SRY-box transcription factor 11b)
- ror2 (receptor tyrosine kinase-like orphan receptor 2)
- cers2b (ceramide synthase 2b)
- nog1 (noggin 1)
- ruvbl2 (RuvB-like AAA ATPase 2)
- stm (starmaker)
- hes3 (hes family bHLH transcription factor 3)
- rarab (retinoic acid receptor, alpha b)
- fgfr1a (fibroblast growth factor receptor 1a)
- rac1a (Rac family small GTPase 1a)
- selenoh (selenoprotein H)
- metap2b (methionyl aminopeptidase 2b)
- panx1a (pannexin 1a)
- vrtn (vertebrae development associated)
- msgn1 (mesogenin 1)
